Organism: Homo sapiens
Source: Harmonizome dataset Pathway Commons Protein-Protein Interactions
Set type: interacting protein
Association: protein-protein associations from low-throughput or high-throughput protein-protein interaction data
Measurement: association by data aggregation

Genes (23):
- RHOT2 (ras homolog family member T2)
- MEPCE (methylphosphate capping enzyme)
- HNRNPA1 (heterogeneous nuclear ribonucleoprotein A1)
- RHOU (ras homolog family member U)
- CDC42 (cell division cycle 42)
- UBC (ubiquitin C)
- RHOB (ras homolog family member B)
- RHOA (ras homolog family member A)
- RHOC (ras homolog family member C)
- RHOG (ras homolog family member G)
- RHOH (ras homolog family member H)
- RHOT1 (ras homolog family member T1)
- RHOV (ras homolog family member V)
- YWHAQ (tyrosine 3-monooxygenase/tryptophan 5-monooxygenase activation protein theta)
- RAC2 (Rac family small GTPase 2)
- RHOF (ras homolog family member F, filopodia associated)
- RPAP1 (RNA polymerase II associated protein 1)
- RAC3 (Rac family small GTPase 3)
- RHOQ (ras homolog family member Q)
- RHOD (ras homolog family member D)
- RHOBTB1 (Rho related BTB domain containing 1)
- RHOBTB2 (Rho related BTB domain containing 2)
- RHOJ (ras homolog family member J)

Gene list: ARHGAP23
Rho GTPase activating protein 23. The RHO (see ARHA; MIM 165390) family of small GTPases are involved in signal transduction through transmembrane receptors, and they are inactive in the GDP-bound form and active in the GTP-bound form. GTPase-activating proteins, such as ARHGAP23, inactivate RHO family proteins by stimulating their hydrolysis of GTP (Katoh and Katoh, 2004 [PubMed 15254754]).[supplied by OMIM, Mar 2008] (NCBI Entrez Gene Database, 57636)
Link: http://www.ncbi.nlm.nih.gov/gene/57636
